Gene set: Pearson marrow-pancreas syndrome
Species: Homo sapiens
Database: Enrichr library Rare Diseases AutoRIF ARCHS4 Predictions
Set type: genes associated with a disease
Resource: https://amp.pharm.mssm.edu/geneshot/

Genes (200):
F11, RP4-608O15.3, SERPINC1, ADH4, PCK1, C4A, ANGPTL3, TDO2, ABCB11, SELENOP, RP11-903H12.5, ACOX2, SLCO1B1, CFH, ASGR1, SLC39A5, C8A, PRSS3P2, G6PC1, HPN, AGXT, ABCG8, PAH, CFB, CFI,
RGN, SERPINA3, HSD17B6, ACY1, SLC27A2, EHHADH, RNF128, ASL, GPT, ABCG5, C8B, PCK2, TFR2, ACAA1, GJB1, CYP2C18, F12, SMLR1, SEC16B, CPB2, LDHD, AKR1C4, CFHR5, FGL1, APOF,
PLGLB2, ORM1, ALB, FGG, EPHX1, PON1, AOX1, RBP4, AADAC, SERPINA1, NAT2, GNMT, OTC, ACSM2B, CFHR2, PGLYRP2, FTCD, UGT1A4, NR1H4, BHMT2, C3P1, APOA2, AKR7A3, CYP2C9, ORM2,
HNF4A, HPD, ABCC6, APOH, ASGR2, MST1P2, SERPIND1, HGFAC, CYP4F2, KHK, HP, GYS2, MTND4P20, FMO5, FGB, RP11-407N17.3, ADH6, ALDH4A1, APOC4-APOC2, A1CF, APCS, CYP8B1, TMT1A, AGXT2, HAO1,
SLC28A1, MAT1A, C3, TST, SHMT1, PROC, MTARC2, PNLIP, INHBC, DPYS, CFHR3, PLA2G1B, UGT2A3, ITIH3, SERPINA7, ADH1C, ADH1B, BAAT, HMGCS2, SLC38A3, SERPINA4, CERS2, NR1I2, C6, TM4SF5,
CYP4A11, SEMA4G, KNG1, HPR, C4BPA, PLG, ENTPD5, PC, AFM, UGT2B7, F2, CYP4F12, CIDEB, C9, TAT, CYP2C8, APOC1, ARSL, F7, SLC22A1, SLC2A2, CYP2D6, F9, HGD, UGT2B4,
UGT2B10, APOC3, C5, PRSS2, SAA4, ITIH4, FGA, C2, AKR1C3, PRODH2, ITIH2, F13B, CFHR4, AMBP, VTN, CTRB1, SERPINA5, CYP2E1, CPA2, ADH1A, APOM, MLXIPL, FMO3, UROC1, ACSM5,
APOA5, AGT, HAO2, HPX, AMDHD1, MST1, ITIH1, APOC2, C4B, SLC39A14, ANG, SLC22A7, RP5-966M1.6, MBL2, REG3G, HYAL1, CPA1, SERPINF2, POR, FABP1, ARG1, GLYCTK, CELA3A, TF, SLC25A47
